Organism: Homo sapiens
Source: Harmonizome dataset Pathway Commons Protein-Protein Interactions
Set type: interacting protein
Association: protein-protein associations from low-throughput or high-throughput protein-protein interaction data
Measurement: association by data aggregation

Genes (5):
- DYNLT1 (dynein light chain Tctex-type 1)
- RAP1GDS1 (Rap1 GTPase-GDP dissociation stimulator 1)
- STXBP1 (syntaxin binding protein 1)
- UBASH3B (ubiquitin associated and SH3 domain containing B)
- UNC13B (unc-13 homolog B)

Gene list: DOC2A
double C2-like domains, alpha. There are at least two protein isoforms of the Double C2 protein, namely alpha (DOC2A) and beta (DOC2B), which contain two C2-like domains. DOC2A and DOC2B are encoded by different genes; these genes are at times confused with the unrelated DAB2 gene which was initially named DOC-2. DOC2A is mainly expressed in brain and is suggested to be involved in Ca(2+)-dependent neurotransmitter release. Alternative splicing results in multiple transcript variants. [provided by RefSeq, Aug 2013] (NCBI Entrez Gene Database, 8448)
Link: http://www.ncbi.nlm.nih.gov/gene/8448
